Disease: distal arthrogryposis
Species: Homo sapiens
Database: GenCC gene-disease validity submissions
Identifier: MONDO:0019942

Genes (1):
- ACTC1 (actin alpha cardiac muscle 1): strong (autosomal dominant, PanelApp Australia) PMID:36945405
